# Degos disease

Organism: Homo sapiens
Source: Enrichr library Rare Diseases GeneRIF Gene Lists
Set type: genes associated with a disease
Resource: https://www.ncbi.nlm.nih.gov/gene/about-generif

Genes (13):
ADAM10, DCAF17, ENG, GRK2, HSPA8, IFNA2, KRT14, KRT5, POFUT1, POGLUT1, POLG, PSENEN, UGT1A7
